GO term: response to pheromone
Species: Macaca mulatta
Database: Gene Ontology annotations
Description: Any process that results in a change in state or activity of a cell or an organism (in terms of movement, secretion, enzyme production, gene expression, etc.) as a result of a pheromone stimulus.
Identifier: GO:0019236
Synonyms: pheromone response
Parent terms: is a response to chemical
Aspect: biological process
Evidence codes: IEA electronic annotation

Genes annotated directly (2):
- TMEM145 (transmembrane protein 145): involved in, IEA
- GPR180 (G protein-coupled receptor 180): involved in, IEA
